GO term: beta-glucuronidase activity
Species: Rattus norvegicus
Database: Gene Ontology annotations
Description: Catalysis of the reaction: a beta-D-glucuronoside + H2O = an alcohol + D-glucuronate.
Identifier: GO:0004566
Parent terms: is a glucuronidase activity
Aspect: molecular function
Evidence codes: IBA biological aspect of ancestor; IDA direct assay; IEA electronic annotation; IMP mutant phenotype; ISO sequence orthology; ISS sequence or structural similarity

Genes annotated directly (2):
- Gusb (glucuronidase, beta): enables, IDA PMID:3355537; IDA PMID:7354065; IDA PMID:8702598; IMP PMID:8717430; 3 more
- Kl (Klotho): enables, IEA; ISS; ISO
